Gene set: CAPN1
Species: Homo sapiens
Database: Enrichr library BioPlex 2017
Set type: proteins that physically interact with the named protein or belong to its complex
Resource: http://bioplex.hms.harvard.edu/

Genes (20):
- KNG1 (kininogen 1)
- ZIC1 (Zic family zinc finger 1)
- CAPN2 (calpain 2)
- NES (nestin)
- RP9 (RP9 pre-mRNA splicing factor)
- FNTB (farnesyltransferase, CAAX box, subunit beta)
- TRIP12 (thyroid hormone receptor interactor 12)
- FNTA (farnesyltransferase, CAAX box, subunit alpha)
- INA (internexin neuronal intermediate filament protein alpha)
- CD109 (CD109 molecule)
- TBC1D22B (TBC1 domain family member 22B)
- CAPNS1 (calpain small subunit 1)
- CAPN8 (calpain 8)
- CD99L2 (CD99 molecule like 2)
- KTN1 (kinectin 1)
- NEFM (neurofilament medium chain)
- CAPNS2 (calpain small subunit 2)
- VIM (vimentin)
- LGALS3 (galectin 3)
- CAST (calpastatin)
